Organism: Homo sapiens
Source: TransmiR v3, ChIP-seq

Level 1: binding at a predicted promoter (13):
hsa-mir-10401, hsa-mir-12136, hsa-mir-3648-1, hsa-mir-3686, hsa-mir-3913-1, hsa-mir-4276, hsa-mir-6129, hsa-mir-624, hsa-mir-6724-1, hsa-mir-6724-3, hsa-mir-6810, hsa-mir-6846, hsa-mir-6847

Transcription factor: NFIX (nuclear factor I X)
